Disease: congenital disorder of glycosylation type IIg
Species: Homo sapiens
Database: Alliance of Genome Resources disease annotations
Description: A congenital disorder of glycosylation type II that has material basis in a mutation of the COG1 gene on chromosome 17q25.1.
Identifier: DOID:0070259
Synonyms: carbohydrate deficient glycoprotein syndrome type IIg; CDG2G; CDGII/COG1 cerebrocostomandibular-like syndrome; CDG IIG; CDGIIG; COG1 CONGENITAL DISORDER OF GLYCOSYLATION
Parent terms: is a congenital disorder of glycosylation type II; is a autosomal recessive disease
Evidence codes: IAGP association of genotype and phenotype

Associated genes (1):
- COG1 (component of oligomeric golgi complex 1): implicated, IAGP
